PD231250
Homo sapiens, Probes & Drugs

Targets (5):
- KDM4E (lysine demethylase 4E): biochemical pActivity 4.95
- HPGD (15-hydroxyprostaglandin dehydrogenase): biochemical pActivity 4.65
- RORC (RAR related orphan receptor C): biochemical pActivity 4.9
- KMT2A (lysine methyltransferase 2A): biochemical pActivity 4.8
- MEN1 (menin 1): biochemical pActivity 4.8
